Gene list: nerve trunk
Species: Homo sapiens
Database: Harmonizome dataset TISSUES Text-mining Tissue Protein Expression Evidence Scores
Description: The main stem of a nerve, consisting of a bundle of nerve fibers bound together by a tough sheet of connective tissue. (BRENDA Tissue and Enzyme Source Ontology, BTO_0000927)
Set type: tissue
Association: protein-tissue associations from automated text-mining of biomedical literature
Measurement: association by text-mining

Genes (129):
- CALCA (calcitonin related polypeptide alpha)
- ACHE (acetylcholinesterase (Yt blood group))
- TAC1 (tachykinin precursor 1)
- NGF (nerve growth factor)
- TH (tyrosine hydroxylase)
- VIP (vasoactive intestinal peptide)
- NPY (neuropeptide Y)
- ENO2 (enolase 2)
- NPS (neuropeptide S)
- GAL (galanin and GMAP prepropeptide)
- DBH (dopamine beta-hydroxylase)
- MSI1 (musashi RNA binding protein 1)
- MME (membrane metalloendopeptidase)
- MLLT1 (MLLT1 super elongation complex subunit)
- SLC18A3 (solute carrier family 18 member A3)
- RFXANK (regulatory factor X associated ankyrin containing protein)
- CNTF (ciliary neurotrophic factor)
- AKR1B1 (aldo-keto reductase family 1 member B)
- C1QC (complement C1q C chain)
- ESYT1 (extended synaptotagmin 1)
- NGFR (nerve growth factor receptor)
- BDNF (brain derived neurotrophic factor)
- EFNA5 (ephrin A5)
- MPZ (myelin protein zero)
- GAP43 (growth associated protein 43)
- LPIN1 (lipin 1)
- GDNF (glial cell derived neurotrophic factor)
- CST7 (cystatin F)
- TNF (tumor necrosis factor)
- B3GAT1 (beta-1,3-glucuronyltransferase 1)
- MARCHF7 (membrane associated ring-CH-type finger 7)
- ALB (albumin)
- L1CAM (L1 cell adhesion molecule)
- ABHD16A (abhydrolase domain containing 16A, phospholipase)
- BCHE (butyrylcholinesterase)
- IK (IK cytokine)
- AGER (advanced glycosylation end-product specific receptor)
- SYP (synaptophysin)
- PDE11A (phosphodiesterase 11A)
- SST (somatostatin)
- BAG6 (BAG cochaperone 6)
- PRX (periaxin)
- ACE (angiotensin I converting enzyme)
- ATF3 (activating transcription factor 3)
- DECR1 (2,4-dienoyl-CoA reductase 1)
- C1QA (complement C1q A chain)
- INS (insulin)
- TTR (transthyretin)
- HMOX2 (heme oxygenase 2)
- CCK (cholecystokinin)
- PDXK (pyridoxal kinase)
- CPSF4 (cleavage and polyadenylation specific factor 4)
- MBTPS2 (membrane bound transcription factor peptidase, site 2)
- C1QB (complement C1q B chain)
- EPHB3 (EPH receptor B3)
- GRP (gastrin releasing peptide)
- NTF3 (neurotrophin 3)
- EPHA4 (EPH receptor A4)
- CLDN1 (claudin 1)
- TSPAN7 (tetraspanin 7)
- CLDN7 (claudin 7)
- CHAT (choline O-acetyltransferase)
- NTRK3 (neurotrophic receptor tyrosine kinase 3)
- MBD1 (methyl-CpG binding domain protein 1)
- DDC (dopa decarboxylase)
- ABCE1 (ATP binding cassette subfamily E member 1)
- EDA (ectodysplasin A)
- HHIP (hedgehog interacting protein)
- CD22 (CD22 molecule)
- CD68 (CD68 molecule)
- SEPTIN9 (septin 9)
- NCAM1 (neural cell adhesion molecule 1)
- LAMC2 (laminin subunit gamma 2)
- ADGRV1 (adhesion G protein-coupled receptor V1)
- BLOC1S6 (biogenesis of lysosomal organelles complex 1 subunit 6)
- TNFSF13B (TNF superfamily member 13b)
- SEMA3A (semaphorin 3A)
- TCEA1 (transcription elongation factor A1)
- VCL (vinculin)
- NIN (ninein)
- EFNA2 (ephrin A2)
- NTRK2 (neurotrophic receptor tyrosine kinase 2)
- NOS3 (nitric oxide synthase 3)
- GFAP (glial fibrillary acidic protein)
- CLDN5 (claudin 5)
- NLRP12 (NLR family pyrin domain containing 12)
- DHH (desert hedgehog signaling molecule)
- PRNP (prion protein (Kanno blood group))
- TERF2 (telomeric repeat binding factor 2)
- CSAD (cysteine sulfinic acid decarboxylase)
- NRP1 (neuropilin 1)
- MAG (myelin associated glycoprotein)
- NOTCH1 (notch receptor 1)
- FGF5 (fibroblast growth factor 5)
- RET (ret proto-oncogene)
- CDH2 (cadherin 2)
- RBFOX3 (RNA binding fox-1 homolog 3)
- FRS2 (fibroblast growth factor receptor substrate 2)
- CHRNA4 (cholinergic receptor nicotinic alpha 4 subunit)
- ARTN (artemin)
- ANK3 (ankyrin 3)
- SLC9A1 (solute carrier family 9 member A1)
- ADAR (adenosine deaminase RNA specific)
- PRKG1 (protein kinase cGMP-dependent 1)
- SEMA3F (semaphorin 3F)
- KNG1 (kininogen 1)
- MBP (myelin basic protein)
- PSAP (prosaposin)
- TTN (titin)
- CDAN1 (codanin 1)
- SRRM1 (serine and arginine repetitive matrix 1)
- NRP2 (neuropilin 2)
- AIF1 (allograft inflammatory factor 1)
- IL6 (interleukin 6)
- AP1M2 (adaptor related protein complex 1 subunit mu 2)
- APOD (apolipoprotein D)
- AP2M1 (adaptor related protein complex 2 subunit mu 1)
- TAP1 (transporter 1, ATP binding cassette subfamily B member)
- MMP7 (matrix metallopeptidase 7)
- PTCH1 (patched 1)
- POLI (DNA polymerase iota)
- EBF1 (EBF transcription factor 1)
- CD79A (CD79a molecule)
- MMP9 (matrix metallopeptidase 9)
- IL10 (interleukin 10)
- IL1R1 (interleukin 1 receptor type 1)
- EDN1 (endothelin 1)
- TRPC7 (transient receptor potential cation channel subfamily C member 7)
- OCLN (occludin)
